# chromosome passenger complex

Organism: Homo sapiens
Source: miEAA, miRPathDB GO Cellular component mature

microRNAs (2):
- hsa-let-7b-5p
- hsa-miR-16-5p
